# TRPA1

Organism: Homo sapiens
Source: Harmonizome dataset Pathway Commons Protein-Protein Interactions
Set type: interacting protein
Association: protein-protein associations from low-throughput or high-throughput protein-protein interaction data
Measurement: association by data aggregation

transient receptor potential cation channel, subfamily A, member 1. The structure of the protein encoded by this gene is highly related to both the protein ankyrin and transmembrane proteins. The specific function of this protein has not yet been determined; however, studies indicate the function may involve a role in signal transduction and growth control. [provided by RefSeq, Jul 2008] (NCBI Entrez Gene Database, 8989)

Genes (100):
- MYL3 (myosin light chain 3)
- RASGRP2 (RAS guanyl releasing protein 2)
- CAMK2G (calcium/calmodulin dependent protein kinase II gamma)
- LMOD1 (leiomodin 1)
- CAMK2D (calcium/calmodulin dependent protein kinase II delta)
- GRIN2B (glutamate ionotropic receptor NMDA type subunit 2B)
- MYH8 (myosin heavy chain 8)
- TNNC2 (troponin C2, fast skeletal type)
- MYL9 (myosin light chain 9)
- SYT1 (synaptotagmin 1)
- TNNI2 (troponin I2, fast skeletal type)
- TSPOAP1 (TSPO associated protein 1)
- CNGA1 (cyclic nucleotide gated channel subunit alpha 1)
- NFATC1 (nuclear factor of activated T cells 1)
- SORBS3 (sorbin and SH3 domain containing 3)
- PRKCB (protein kinase C beta)
- TPM2 (tropomyosin 2)
- MYL1 (myosin light chain 1)
- MYL2 (myosin light chain 2)
- MYL12B (myosin light chain 12B)
- RASGRF2 (Ras protein specific guanine nucleotide releasing factor 2)
- RASGRF1 (Ras protein specific guanine nucleotide releasing factor 1)
- NEFL (neurofilament light chain)
- ACTG2 (actin gamma 2, smooth muscle)
- RIMS1 (regulating synaptic membrane exocytosis 1)
- TNNI3 (troponin I3, cardiac type)
- PRKCD (protein kinase C delta)
- DES (desmin)
- CAMK2B (calcium/calmodulin dependent protein kinase II beta)
- TCAP (titin-cap)
- CAMK2A (calcium/calmodulin dependent protein kinase II alpha)
- MYBPC3 (myosin binding protein C3)
- PYGL (glycogen phosphorylase L)
- AKAP9 (A-kinase anchoring protein 9)
- TTN (titin)
- TPM1 (tropomyosin 1)
- MYL6B (myosin light chain 6B)
- MYH6 (myosin heavy chain 6)
- CNGB1 (cyclic nucleotide gated channel subunit beta 1)
- PPFIA3 (PPFI scaffold protein A3)
- PYGB (glycogen phosphorylase B)
- TPM4 (tropomyosin 4)
- MYL4 (myosin light chain 4)
- PLA2G4A (phospholipase A2 group IVA)
- UBC (ubiquitin C)
- DMD (dystrophin)
- PRKCA (protein kinase C alpha)
- DLG4 (discs large MAGUK scaffold protein 4)
- TPM3 (tropomyosin 3)
- PPP3CB (protein phosphatase 3 catalytic subunit beta)
- MYBPC2 (myosin binding protein C2)
- ITGB5 (integrin subunit beta 5)
- RASGRP1 (RAS guanyl releasing protein 1)
- STX1A (syntaxin 1A)
- PPP3CA (protein phosphatase 3 catalytic subunit alpha)
- PYGM (glycogen phosphorylase, muscle associated)
- PRKCZ (protein kinase C zeta)
- MYH3 (myosin heavy chain 3)
- TNNT3 (troponin T3, fast skeletal type)
- PXN (paxillin)
- SORBS1 (sorbin and SH3 domain containing 1)
- PPP3R1 (protein phosphatase 3 regulatory subunit B, alpha)
- VAMP2 (vesicle associated membrane protein 2)
- RAB3A (RAB3A, member RAS oncogene family)
- NFATC3 (nuclear factor of activated T cells 3)
- PPFIA1 (PPFI scaffold protein A1)
- TNNC1 (troponin C1, slow skeletal and cardiac type)
- SNAP25 (synaptosome associated protein 25)
- CALM1 (calmodulin 1)
- ITGA1 (integrin subunit alpha 1)
- ACTN3 (actinin alpha 3)
- GRIN1 (glutamate ionotropic receptor NMDA type subunit 1)
- SYT5 (synaptotagmin 5)
- VCL (vinculin)
- CALD1 (caldesmon 1)
- UNC13B (unc-13 homolog B)
- MYBPC1 (myosin binding protein C1)
- TNNT1 (troponin T1, slow skeletal type)
- SLC17A7 (solute carrier family 17 member 7)
- RASGRP4 (RAS guanyl releasing protein 4)
- ACTA2 (actin alpha 2, smooth muscle)
- STXBP1 (syntaxin binding protein 1)
- GRIN2D (glutamate ionotropic receptor NMDA type subunit 2D)
- MYH11 (myosin heavy chain 11)
- NEB (nebulin)
- CYLD (CYLD lysine 63 deubiquitinase)
- NFATC2 (nuclear factor of activated T cells 2)
- GRIN2C (glutamate ionotropic receptor NMDA type subunit 2C)
- RHO (rhodopsin)
- CPLX1 (complexin 1)
- TNNT2 (troponin T2, cardiac type)
- TLN1 (talin 1)
- VIM (vimentin)
- ACTN2 (actinin alpha 2)
- MYL6 (myosin light chain 6)
- PPFIA2 (PPFI scaffold protein A2)
- TNNI1 (troponin I1, slow skeletal type)
- TMOD1 (tropomodulin 1)
- PPFIA4 (PPFI scaffold protein A4)
- GRIN2A (glutamate ionotropic receptor NMDA type subunit 2A)

Link: http://www.ncbi.nlm.nih.gov/gene/8989
